16965636-Figure5
Homo sapiens, Harmonizome dataset GeneSigDB Published Gene Signatures

Study: PMID:16965636
Link: http://genesigdb.org/genesigdb/signaturedetail.jsp?signatureId=16965636-Figure5
Set type: PubMedID
Association: gene-PubMedID associations by PubMedID of publication reporting gene signature
Measurement: association by data aggregation

Genes (25):
AGR2, ARSI, BCL2, CA12, CLCA2, EGLN3, ERBB2, ESR1, FAM174B, FOXA1, FOXC1, GATA3, GFRA1, GPR160, GRB7, LBP, MLPH, NAT1, PCSK6, PKP1, PRR15, SCUBE2, SUSD2, THSD4, TRPV6
